glyoxal catabolic process
Bos taurus, Gene Ontology annotations

The chemical reactions and pathways resulting in the breakdown of glyoxal.

Identifier: GO:1903190
Synonyms: glyoxal breakdown; glyoxal catabolism; glyoxal degradation
Parent terms: is a aldehyde catabolic process; is a glyoxal metabolic process
Aspect: biological process
Evidence codes: IEA electronic annotation

Genes annotated directly (1):
- PARK7 (Parkinsonism associated deglycase): involved in, IEA
